Gene class: Cytokine
Species: Homo sapiens
Database: Human Protein Atlas

Genes (73):
- AIMP1 (aminoacyl tRNA synthetase complex interacting multifunctional protein 1)
- ALKAL1 (ALK and LTK ligand 1)
- ALKAL2 (ALK and LTK ligand 2)
- BMP1 (bone morphogenetic protein 1)
- BMP10 (bone morphogenetic protein 10)
- BMP15 (bone morphogenetic protein 15)
- BMP2 (bone morphogenetic protein 2)
- BMP3 (bone morphogenetic protein 3)
- BMP4 (bone morphogenetic protein 4)
- BMP5 (bone morphogenetic protein 5)
- BMP6 (bone morphogenetic protein 6)
- BMP7 (bone morphogenetic protein 7)
- BMP8A (bone morphogenetic protein 8a)
- BMP8B (bone morphogenetic protein 8b)
- C1QTNF4 (C1q and TNF related 4)
- CD40LG (CD40 ligand)
- CER1 (cerberus 1, DAN family BMP antagonist)
- CKLF (chemokine like factor)
- CLCF1 (cardiotrophin like cytokine factor 1)
- CSF1 (colony stimulating factor 1)
- CSF2 (colony stimulating factor 2)
- CSF3 (colony stimulating factor 3)
- CTF1 (cardiotrophin 1)
- EBI3 (Epstein-Barr virus induced 3)
- EDA (ectodysplasin A)
- FAM3B (FAM3 metabolism regulating signaling molecule B)
- FASLG (Fas ligand)
- FLT3LG (fms related receptor tyrosine kinase 3 ligand)
- GDF1 (growth differentiation factor 1)
- GDF10 (growth differentiation factor 10)
- GDF11 (growth differentiation factor 11)
- GDF15 (growth differentiation factor 15)
- GDF2 (growth differentiation factor 2)
- GDF3 (growth differentiation factor 3)
- GDF5 (growth differentiation factor 5)
- GDF6 (growth differentiation factor 6)
- GDF7 (growth differentiation factor 7)
- GDF9 (growth differentiation factor 9)
- GPI (glucose-6-phosphate isomerase)
- GPR15LG (G protein-coupled receptor 15 ligand)
- GREM1 (gremlin 1, DAN family BMP antagonist)
- GREM2 (gremlin 2, DAN family BMP antagonist)
- GRN (granulin precursor)
- IL40 (interleukin 40)
- LEFTY1 (left-right determination factor 1)
- LEFTY2 (left-right determination factor 2)
- LIF (LIF interleukin 6 family cytokine)
- LTA (lymphotoxin alpha)
- MIF (macrophage migration inhibitory factor)
- MSMP (microseminoprotein, prostate associated)
- MSTN (myostatin)
- NAMPT (nicotinamide phosphoribosyltransferase)
- NODAL (nodal growth differentiation factor)
- OSM (oncostatin M)
- PF4 (platelet factor 4)
- PF4V1 (platelet factor 4 variant 1)
- PPBP (pro-platelet basic protein)
- SCGB3A1 (secretoglobin family 3A member 1)
- SLURP1 (secreted LY6/PLAUR domain containing 1)
- SPP1 (secreted phosphoprotein 1)
- TAFA5 (TAFA chemokine like family member 5)
- THNSL2 (threonine synthase like 2)
- THPO (thrombopoietin)
- TNF (tumor necrosis factor)
- TNFSF10 (TNF superfamily member 10)
- TNFSF11 (TNF superfamily member 11)
- TNFSF12 (TNF superfamily member 12)
- TNFSF13 (TNF superfamily member 13)
- TNFSF13B (TNF superfamily member 13b)
- TNFSF14 (TNF superfamily member 14)
- TNFSF15 (TNF superfamily member 15)
- TSLP (thymic stromal lymphopoietin)
- VSTM1 (V-set and transmembrane domain containing 1)
